# TG(20:3(5Z,8Z,11Z)/20:1(11Z)/20:4(5Z,8Z,11Z,14Z))

Organism: Homo sapiens
Source: Harmonizome dataset HMDB Metabolites of Enzymes
Set type: metabolite
Association: protein-metabolite associations by manual literature curation
Measurement: association by literature curation

Genes (34):
MOGAT3 CPT2 LIPC PNLIPRP2 MTTP CD36 APOA4 LIPA LIPF APOE MOGAT2 CPT1A APOB APOA1 SLC27A1 CETP PNPLA4 PNLIPRP1 PNLIP PLB1 DGAT2 LIPG MOGAT1 P4HB LPL
DGAT1 APOA5 PNPLA3 CES1 LIPE CEL MGLL APOC3 CPT1B

Link: http://www.hmdb.ca/metabolites/HMDB51074
